Set: PMC7346338-12885 2020 7061 MOESM1 ESM.docx-1-ABL1 ABL1
Species: Homo sapiens
Database: Enrichr library Rummagene kinases
Study: PMC7346338
Set type: gene sets mined from supplementary tables of open-access papers
Resource: https://rummagene.com/

Genes (39):
AR, BMX, BCORL1, BARD1, ATR, ACVR2A, ACVR1B, BIRC5, BLM, AMER1, ADGRA2, AURKB, BCL2L1, ARID2, BCL2L2, BLK, ABL2, ARFRP1, BCL2L11, ARID1A, AKT1, BCOR, ADAM29, AKT3, ATM,
APC, BAP1, ASXL1, ALK, BCL2, AURKA, AXIN1, BCL6, AKT2, BCR, ARID1B, ARAF, ATRX, AXL
